IMMP2L
Homo sapiens, miEAA, NPInter mature

microRNAs (14):
- hsa-miR-103a-2-5p
- hsa-miR-1202
- hsa-miR-149-3p
- hsa-miR-150-3p
- hsa-miR-193a-3p
- hsa-miR-193b-3p
- hsa-miR-196a-3p
- hsa-miR-196b-3p
- hsa-miR-2116-3p
- hsa-miR-3132
- hsa-miR-3176
- hsa-miR-376a-5p
- hsa-miR-510-5p
- hsa-miR-98-5p
